# behavioral response to pain

Organism: Danio rerio
Source: ZFIN single-gene phenotypes, by affected structure or process
Aspect: biological process

Any process that results in a change in the behavior of an organism as a result of a pain stimulus. Pain stimuli cause activation of nociceptors, peripheral receptors for pain, include receptors which are sensitive to painful mechanical stimuli, extreme heat or cold, and chemical stimuli.

Genes whose perturbation gives this phenotype (1):
- drd2a (dopamine receptor D2a): (increased process quality) WT + MO1-drd2a ZDB-PUB-210924-7

Identifier: GO:0048266
Synonyms: behavioural response to pain
Parent terms: is a behavior; is a response to pain
